Organism: Drosophila melanogaster
Source: Gene Ontology annotations
Aspect: molecular function
Evidence codes: IBA biological aspect of ancestor; IEA electronic annotation; ISS sequence or structural similarity

Genes annotated directly (4):
- Arc42 (Activator-recruited cofactor subunit 42): enables, IEA; ISS; IBA
- CG3902 (uncharacterized protein): enables, IEA; ISS
- CG4860 (uncharacterized protein): enables, IEA; IBA
- CG6638 (uncharacterized protein): enables, IEA

GO term: short-chain fatty acyl-CoA dehydrogenase activity
Catalysis of the reaction: a short-chain 2,3-saturated fatty acyl-CoA + H+ + oxidized [electron-transfer flavoprotein] = a short-chain (2E)-enoyl-CoA + reduced [electron-transfer flavoprotein]. A short-chain fatty acid has an aliphatic tail containing fewer than 6 carbons.
Identifier: GO:0016937
Synonyms: short-chain acyl CoA dehydrogenase; short-chain-acyl-CoA dehydrogenase activity
Parent terms: is a acyl-CoA dehydrogenase activity
Child terms with annotated genes: short-chain 2-methyl fatty acyl-CoA dehydrogenase activity (1); 3-methylbutanoyl-CoA dehydrogenase activity (1)
